Set: PMC2810662-gb-2009-10-11-r121-S6.XLSX-Sheet4 2-FOS FOS
Species: Homo sapiens
Database: Enrichr library Rummagene transcription factors
Study: PMC2810662
Set type: gene sets mined from supplementary tables of open-access papers
Resource: https://rummagene.com/

Genes (51):
BCL6 BRCA1 CBFB CEBPA CEBPD DDIT3 E2F1 E2F2 EGR1 EGR2 ELK1 ETS1 ETS2 EWSR1 FLI1 FOSB FOXD1 FOXJ3 GATA2 HOXA10 HOXA13 HOXA9 IRF7 IRX3 KLF13
KLF4 MCM2 MCM7 MYB NFATC2 NFYA NOTCH1 NRAS PPARG PTTG1 PTTG2 PTTG3P RARG RREB1 SMAD3 SMAD4 SNAI3 SP1 SPI1 SPIB SREBF1 STAT1 TCFL5 TFPT YY1
ZNF217
